Organism: Danio rerio
Source: ZFIN single-gene phenotypes, by affected structure or process
Aspect: biological process

Genes whose perturbation gives this phenotype (1):
- aurka (aurora kinase A): (increased occurrence) snu1Tg + MO1-aurka ZDB-PUB-130204-4; (increased occurrence) WT + MO1-aurka ZDB-PUB-130204-4

Phenotype: spindle assembly checkpoint signaling
A signaling process that delays the metaphase/anaphase transition until the spindle is correctly assembled and chromosomes are attached to the spindle.
Identifier: GO:0071173
Synonyms: signal transduction involved in spindle assembly checkpoint; spindle assembly checkpoint
Parent terms: is a spindle checkpoint signaling
